# Hyperreflexia (part 3 of 3)

Organism: Homo sapiens
Source: Human Phenotype Ontology gene annotations

Hyperreflexia is the presence of hyperactive stretch reflexes of the muscles.

Genes with this phenotype in their diseases, continued:
- PODXL: Young-onset Parkinson disease (ORPHA:2828, occasional)
- POLR1A: leukodystrophy, hypomyelinating, 27 (OMIM:620675, 4/4)
- POLR3A: Tremor-ataxia-central hypomyelination syndrome (ORPHA:447896, frequent); leukodystrophy, hypomyelinating, 7, with or without oligodontia and/or hypogonadotropic hypogonadism (OMIM:607694)
- POLR3B: leukodystrophy, hypomyelinating, 8, with or without oligodontia and/or hypogonadotropic hypogonadism (OMIM:614381); Charcot-Marie-Tooth disease, demyelinating, IIA 1I (OMIM:619742, 3/6); leukodystrophy, hypomyelinating, 7, with or without oligodontia and/or hypogonadotropic hypogonadism (OMIM:607694)
- POMGNT1: Congenital muscular dystrophy with cerebellar involvement (ORPHA:370959, occasional)
- POMK: Congenital muscular dystrophy with cerebellar involvement (ORPHA:370959, occasional)
- POMT1: Congenital muscular dystrophy with cerebellar involvement (ORPHA:370959, occasional)
- POMT2: Congenital muscular dystrophy with cerebellar involvement (ORPHA:370959, occasional)
- POU3F4: Xq21 microdeletion syndrome (ORPHA:1435, frequent)
- PPFIA3: PPFIA3-related neurodevelopmental disorder (OMIM:621122, 1/5)
- PPOX: Variegate porphyria (ORPHA:79473, occasional)
- PPP2R2B (protein phosphatase 2 regulatory subunit Bbeta): spinocerebellar ataxia type 12 (OMIM:604326); Spinocerebellar ataxia type 12 (ORPHA:98762, frequent)
- PQBP1: Renpenning syndrome (OMIM:309500)
- PRDM13: cerebellar dysfunction, impaired intellectual development, and hypogonadotropic hypogonadism (OMIM:619761, 1/3)
- PRDM8: early-onset Lafora body disease (OMIM:616640); PRDM8-related progressive myoclonus epilepsy (ORPHA:324290, frequent)
- PRKCG: spinocerebellar ataxia type 14 (OMIM:605361)
- PRKN: Young-onset Parkinson disease (ORPHA:2828, occasional); autosomal recessive juvenile Parkinson disease 2 (OMIM:600116, 3/3)
- PRKRA: Dystonia 16 (ORPHA:210571, frequent); dystonia 16 (OMIM:612067)
- PRNP: Gerstmann-Straussler-Scheinker syndrome (OMIM:137440)
- PRPH: Amyotrophic lateral sclerosis (ORPHA:803, frequent); amyotrophic lateral sclerosis type 1 (OMIM:105400)
- PRPS1: Arts syndrome (OMIM:301835, occasional)
- PRUNE1: neurodevelopmental disorder with microcephaly, hypotonia, and variable brain anomalies (OMIM:617481, 12/15); PRUNE1-related neurological syndrome (ORPHA:544469, occasional)
- PSAP: Krabbe disease due to saposin A deficiency (OMIM:611722, 1/1); Infantile Krabbe disease (ORPHA:206436, occasional); metachromatic leukodystrophy due to saposin B deficiency (OMIM:249900)
- PSAT1: Phosphoserine aminotransferase deficiency, infantile/juvenile form (ORPHA:284417, frequent)
- PSEN1: Behavioral variant of frontotemporal dementia (ORPHA:275864, occasional)
- PTRHD1: neurodevelopmental disorder with early-onset parkinsonism and behavioral abnormalities (OMIM:620747, 5/6)
- PTS: 6-pyruvoyl-tetrahydropterin synthase deficiency (ORPHA:13, occasional); BH4-deficient hyperphenylalaninemia A (OMIM:261640)
- PUS3: Severe growth deficiency-strabismus-extensive dermal melanocytosis-intellectual disability syndrome (ORPHA:488627, occasional)
- PYCR2: PYCR2-related microcephaly-progressive leukoencephalopathy (ORPHA:481152, occasional); leukodystrophy, hypomyelinating, 10 (OMIM:616420); Autosomal recessive primary microcephaly (ORPHA:2512, frequent)
- QARS1 (glutaminyl-tRNA synthetase 1): diffuse cerebral and cerebellar atrophy - intractable seizures - progressive microcephaly syndrome (OMIM:615760, occasional)
- RAB3GAP1: Martsolf Syndrome 2 (OMIM:619420, 2/3); Warburg micro syndrome 1 (OMIM:600118)
- RAD51: Fanconi anemia (ORPHA:84, occasional)
- RAD51C: Fanconi anemia (ORPHA:84, occasional)
- RARS1: RARS-related autosomal recessive hypomyelinating leukodystrophy (ORPHA:438114, frequent); leukodystrophy, hypomyelinating, 9 (OMIM:616140)
- RARS2: pontocerebellar hypoplasia type 6 (OMIM:611523)
- RBSN: congenital myelofibrosis with anemia, neutropenia, developmental delay, and ocular abnormalities (OMIM:620939, 1/2)
- REEP1: hereditary spastic paraplegia 31 (OMIM:610250); Distal hereditary motor neuropathy type 5 (ORPHA:139536, occasional)
- RFC2: Williams syndrome (ORPHA:904, very frequent)
- RFT1: RFT1-congenital disorder of glycosylation (OMIM:612015)
- RFWD3: Fanconi anemia (ORPHA:84, occasional)
- RFX7: intellectual developmental disorder, autosomal dominant 71, with behavioral abnormalities (OMIM:620330, 1/13)
- RHOBTB2: Early infantile developmental and epileptic encephalopathy (ORPHA:1934, frequent); Alternating hemiplegia of childhood (ORPHA:2131, occasional)
- RLIM: intellectual disability, X-linked 61 (OMIM:300978)
- RNASEH1: progressive external ophthalmoplegia with mitochondrial DNA deletions, autosomal recessive 2 (OMIM:616479, occasional)
- RNASEH2C: Aicardi-Goutieres syndrome 3 (OMIM:610329)
- RNF2: Luo-Schoch-Yamamoto syndrome (OMIM:619460, 1/2)
- RNF220: leukodystrophy, hypomyelinating, 23, with ataxia, deafness, liver dysfunction, and dilated cardiomyopathy (OMIM:619688, 8/8)
- RPGRIP1L: Joubert syndrome with hepatic defect (ORPHA:1454, frequent)
- RPS6KC1 (ribosomal protein S6 kinase C1): neurodevelopmental disorder with spasticity, thin corpus callosum, and decreased brain white matter (OMIM:621460, 6/9)
- RTN2: neuronopathy, distal hereditary motor, autosomal recessive 11, with spasticity (OMIM:620854, 13/13); hereditary spastic paraplegia 12 (OMIM:604805); Autosomal dominant spastic paraplegia type 12 (ORPHA:100993, very frequent)
- RUSC2: intellectual developmental disorder, autosomal recessive 61 (OMIM:617773, 2/3)
- SACS: Charlevoix-Saguenay spastic ataxia (OMIM:270550)
- SAMD9L: Ataxia-pancytopenia syndrome (ORPHA:2585, frequent); spinocerebellar ataxia 49 (OMIM:619806, 9/9)
- SARS1: Autosomal recessive primary microcephaly (ORPHA:2512, frequent)
- SASS6: Autosomal recessive primary microcephaly (ORPHA:2512, frequent)
- SCN1B: Early infantile developmental and epileptic encephalopathy (ORPHA:1934, frequent)
- SCN2A: Early infantile developmental and epileptic encephalopathy (ORPHA:1934, frequent); Alternating hemiplegia of childhood (ORPHA:2131, occasional)
- SCYL1: acute infantile liver failure-cerebellar ataxia-peripheral sensory motor neuropathy syndrome (OMIM:616719, 1/3); Acute infantile liver failure-cerebellar ataxia-peripheral sensory motor neuropathy syndrome (ORPHA:466794, very rare)
- SDHA: mitochondrial complex II deficiency, nuclear type 1 (OMIM:252011)
- SDHB: mitochondrial complex 2 deficiency, nuclear type 4 (OMIM:619224, 1/1)
- SEC31A: neurodevelopmental disorder with spastic quadriplegia, optic atrophy, seizures, and structural brain anomalies (OMIM:618651, 2/2)
- SELENOI: spastic paraplegia 81, autosomal recessive (OMIM:618768, 4/4)
- SEMA6B: epilepsy, progressive myoclonic, 11 (OMIM:618876, 2/3)
- SETX: amyotrophic lateral sclerosis type 4 (OMIM:602433)
- SHMT2: neurodevelopmental disorder with cardiomyopathy, spasticity, and brain abnormalities (OMIM:619121)
- SIGMAR1: amyotrophic lateral sclerosis type 16 (OMIM:614373, 6/6)
- SIK1 (salt inducible kinase 1): Early infantile developmental and epileptic encephalopathy (ORPHA:1934, frequent)
- SLC12A2: Kilquist syndrome (OMIM:619080, 1/1)
- SLC16A2: Allan-Herndon-Dudley syndrome (OMIM:300523); Allan-Herndon-Dudley syndrome (ORPHA:59, frequent)
- SLC18A2: brain dopamine-serotonin vesicular transport disease (OMIM:618049, 1/1)
- SLC19A3: Infantile spasms-psychomotor retardation-progressive brain atrophy-basal ganglia disease syndrome (ORPHA:263410, frequent)
- SLC1A3: Alternating hemiplegia of childhood (ORPHA:2131, occasional)
- SLC1A4: Spastic tetraplegia-thin corpus callosum-progressive postnatal microcephaly syndrome (ORPHA:447997, very frequent); spastic tetraplegia-thin corpus callosum-progressive postnatal microcephaly syndrome (OMIM:616657)
- SLC20A2: basal ganglia calcification, idiopathic, 1 (OMIM:213600)
- SLC25A15: Hyperornithinemia-hyperammonemia-homocitrullinuria syndrome (ORPHA:415, very frequent); ornithine translocase deficiency (OMIM:238970)
- SLC25A22: Early infantile developmental and epileptic encephalopathy (ORPHA:1934, frequent)
- SLC25A46: Pontocerebellar hypoplasia type 1 (ORPHA:2254, occasional); neuropathy, hereditary motor and sensory, type 6B (OMIM:616505, 1/6)
- SLC29A3: H syndrome (ORPHA:168569, occasional)
- SLC2A1: dystonia 9 (OMIM:601042); Paroxysmal dystonic choreathetosis with episodic ataxia and spasticity (ORPHA:53583, frequent); Alternating hemiplegia of childhood (ORPHA:2131, occasional); 2 more
- SLC2A3: Huntington disease (ORPHA:399, very frequent)
- SLC31A1: neurodegeneration and seizures due to copper transport defect (OMIM:620306, 2/2)
- SLC32A1: Early infantile developmental and epileptic encephalopathy (ORPHA:1934, frequent)
- SLC33A1: Autosomal dominant spastic paraplegia type 42 (ORPHA:171863, very frequent)
- SLC35C1: Leukocyte adhesion deficiency type II (ORPHA:99843, occasional)
- SLC38A3: developmental and epileptic encephalopathy 102 (OMIM:619881, 4/10)
- SLC39A14: hypermanganesemia with dystonia 2 (OMIM:617013, 4/18); Dystonia-parkinsonism-hypermanganesemia syndrome (ORPHA:521406, frequent)
- SLC39A8: SLC39A8-CDG (ORPHA:468699, occasional); SLC39A8-CDG (OMIM:616721, 2/8)
- SLC46A1: Hereditary folate malabsorption (ORPHA:90045, occasional)
- SLC4A10: neurodevelopmental disorder with hypotonia and characteristic brain abnormalities (OMIM:620746, 2/5)
- SLC52A3: Brown-Vialetto-van Laere syndrome 1 (OMIM:211530)
- SLC6A19: Hartnup disease (OMIM:234500); Hartnup disease (ORPHA:2116, very frequent)
- SLC6A5: Hereditary hyperekplexia (ORPHA:3197, very frequent)
- SLC9A6: X-linked female-restricted neurodegenerative disorder with Parkinsonism and cognitive impairment (OMIM:301142, 1/2)
- SLX4: Fanconi anemia (ORPHA:84, occasional)
- SNAPC4: neurodevelopmental disorder with motor regression, progressive spastic paraplegia, and oromotor dysfunction (OMIM:620515, 9/10)
- SNCA: Young-onset Parkinson disease (ORPHA:2828, occasional); Parkinsonian-pyramidal syndrome (ORPHA:171695, frequent)
- SNRPN (small nuclear ribonucleoprotein polypeptide N): Prader-Willi syndrome due to translocation (ORPHA:177907, occasional)
- SOD1 (superoxide dismutase 1): spastic tetraplegia and axial hypotonia, progressive (OMIM:618598, 1/1); Amyotrophic lateral sclerosis (ORPHA:803, frequent); amyotrophic lateral sclerosis type 1 (OMIM:105400)
- SPART: Troyer syndrome (OMIM:275900, 2/2); Autosomal recessive spastic paraplegia type 20 (ORPHA:101000, frequent)
- SPAST: hereditary spastic paraplegia 4 (OMIM:182601)
- SPG11: amyotrophic lateral sclerosis type 5 (OMIM:602099)
- SPG21 (SPG21 abhydrolase domain containing, maspardin): Autosomal recessive spastic paraplegia type 21 (ORPHA:101001, frequent); mast syndrome (OMIM:248900, 14/14)
- SPG7: hereditary spastic paraplegia 7 (OMIM:607259)
- SPR: Dopa-responsive dystonia due to sepiapterin reductase deficiency (ORPHA:70594, frequent)
- SPTAN1: developmental and epileptic encephalopathy, 5 (OMIM:613477)
- SPTBN2: autosomal recessive spinocerebellar ataxia 14 (OMIM:615386, occasional); spinocerebellar ataxia type 5 (OMIM:600224, 1/1); Spectrin-associated autosomal recessive cerebellar ataxia (ORPHA:352403, frequent)
- SPTLC1 (serine palmitoyltransferase long chain base subunit 1): amyotrophic lateral sclerosis 27, juvenile (OMIM:620285, 1/3)
- SQSTM1: neurodegeneration with ataxia, dystonia, and gaze palsy, childhood-onset (OMIM:617145); Behavioral variant of frontotemporal dementia (ORPHA:275864, occasional); Amyotrophic lateral sclerosis (ORPHA:803, frequent); 1 more
- SRPX2: Bilateral perisylvian polymicrogyria (ORPHA:98889, frequent)
- STAT4: Behçet disease (ORPHA:117, occasional)
- STIL: Autosomal recessive primary microcephaly (ORPHA:2512, frequent)
- STUB1 (STIP1 homology and U-box containing protein 1): Autosomal recessive cerebellar ataxia due to STUB1 deficiency (ORPHA:412057, frequent); spinocerebellar ataxia 48 (OMIM:618093, 6/8); autosomal recessive spinocerebellar ataxia 16 (OMIM:615768, 4/6)
- STX1A: Williams syndrome (ORPHA:904, very frequent)
- SYNE1: Autosomal recessive ataxia, Beauce type (ORPHA:88644, frequent)
- SYNJ1: Young-onset Parkinson disease (ORPHA:2828, occasional)
- TAF13: Autosomal recessive primary microcephaly (ORPHA:2512, frequent)
- TAF15 (TATA-box binding protein associated factor 15): Amyotrophic lateral sclerosis (ORPHA:803, frequent)
- TAF2: microcephaly-thin corpus callosum-intellectual disability syndrome (OMIM:615599, 2/4); Microcephaly-thin corpus callosum-intellectual disability syndrome (ORPHA:397951, frequent)
- TANGO2: Recurrent metabolic encephalomyopathic crises-rhabdomyolysis-cardiac arrhythmia-intellectual disability syndrome (ORPHA:480864, occasional)
- TARDBP: Amyotrophic lateral sclerosis (ORPHA:803, frequent)
- TBK1: Herpes simplex virus encephalitis (ORPHA:1930, occasional); Amyotrophic lateral sclerosis (ORPHA:803, frequent); frontotemporal dementia and/or amyotrophic lateral sclerosis 4 (OMIM:616439)
- TBL2: Williams syndrome (ORPHA:904, very frequent)
- TBX4: 17q23.1q23.2 microdeletion syndrome (ORPHA:261279, occasional)
- TCTN2: Joubert syndrome 24 (OMIM:616654, 1/1)
- TFG: hereditary spastic paraplegia 57 (OMIM:615658, 2/2)
- TGM6: Spinocerebellar ataxia type 35 (ORPHA:276193, frequent); spinocerebellar ataxia type 35 (OMIM:613908, 10/11)
- TICAM1: Herpes simplex virus encephalitis (ORPHA:1930, occasional)
- TIMM50: 3-methylglutaconic aciduria type 9 (OMIM:617698, 1/4); 3-methylglutaconic aciduria type 9 (ORPHA:505216, occasional)
- TIMM8A: deafness dystonia syndrome (OMIM:304700, 1/1)
- TLR3: Herpes simplex virus encephalitis (ORPHA:1930, occasional)
- TLR4: Behçet disease (ORPHA:117, occasional)
- TMEM106B: Behavioral variant of frontotemporal dementia (ORPHA:275864, occasional); leukodystrophy, hypomyelinating, 16 (OMIM:617964)
- TMEM270: Williams syndrome (ORPHA:904, very frequent)
- TMEM63C: spastic paraplegia 87, autosomal recessive (OMIM:619966, 7/7)
- TMEM67: COACH syndrome 1 (OMIM:216360, 5/12); Joubert syndrome with hepatic defect (ORPHA:1454, frequent)
- TMX2: neurodevelopmental disorder with microcephaly, cortical malformations, and spasticity (OMIM:618730, 8/8)
- TNR (tenascin R): neurodevelopmental disorder, nonprogressive, with spasticity and transient opisthotonus (OMIM:619653, 1/1)
- TOE1: Pontocerebellar hypoplasia type 7 (ORPHA:284339, occasional); pontocerebellar hypoplasia type 7 (OMIM:614969, 5/6)
- TOR1A: early-onset generalized limb-onset dystonia (OMIM:128100, 1/1)
- TPP1: autosomal recessive spinocerebellar ataxia 7 (OMIM:609270, 1/6); Childhood-onset autosomal recessive slowly progressive spinocerebellar ataxia (ORPHA:284324, frequent)
- TRAF3: Herpes simplex virus encephalitis (ORPHA:1930, occasional)
- TRAK1: developmental and epileptic encephalopathy, 68 (OMIM:618201)
- TRAPPC10: Autosomal recessive primary microcephaly (ORPHA:2512, frequent)
- TRAPPC11: Triple A syndrome (ORPHA:869, occasional)
- TRAPPC14: Autosomal recessive primary microcephaly (ORPHA:2512, frequent)
- TRAPPC6B: neurodevelopmental disorder with microcephaly, epilepsy, and brain atrophy (OMIM:617862, 6/6)
- TREM2: Behavioral variant of frontotemporal dementia (ORPHA:275864, occasional); Amyotrophic lateral sclerosis (ORPHA:803, frequent)
- TRIM8: Early infantile developmental and epileptic encephalopathy (ORPHA:1934, frequent)
- TRIO: intellectual developmental disorder, autosomal dominant 44, with microcephaly (OMIM:617061, 2/4)
- TRMT5: combined oxidative phosphorylation defect type 26 (OMIM:616539, 1/2)
- TSEN15: pontocerebellar hypoplasia, type 2F (OMIM:617026, 1/4)
- TTBK2: spinocerebellar ataxia type 11 (OMIM:604432, 18/18)
- TTC19: mitochondrial complex III deficiency nuclear type 2 (OMIM:615157, 1/4)
- TTR: amyloidosis, hereditary systemic 1 (OMIM:105210, 2/4)
- TUBA4A (tubulin alpha 4a): spastic ataxia 11, autosomal dominant (OMIM:621226, 2/6)
- TUBB2B: Dysequilibrium syndrome (ORPHA:1766, very frequent)
- UBAC2: Behçet disease (ORPHA:117, occasional)
- UBAP1: Autosomal dominant spastic paraplegia type 12 (ORPHA:100993, very frequent)
- UBE2T: Fanconi anemia (ORPHA:84, occasional)
- UBE3A: Angelman syndrome (OMIM:105830)
- UBQLN2: Amyotrophic lateral sclerosis (ORPHA:803, frequent)
- UCHL1: early-onset progressive neurodegeneration-blindness-ataxia-spasticity syndrome (OMIM:615491, 6/6); Young-onset Parkinson disease (ORPHA:2828, occasional)
- UFC1: neurodevelopmental disorder with spasticity and poor growth (OMIM:618076, 3/8)
- UGDH: developmental and epileptic encephalopathy, 84 (OMIM:618792, 9/30)
- UGP2: developmental and epileptic encephalopathy, 83 (OMIM:618744, 11/17)
- UNC13A: Amyotrophic lateral sclerosis (ORPHA:803, frequent)
- UNC93B1: Herpes simplex virus encephalitis (ORPHA:1930, occasional)
- UQCRQ: mitochondrial complex III deficiency nuclear type 4 (OMIM:615159, 20/20)
- VAC14: striatonigral degeneration, childhood-onset (OMIM:617054)
- VAMP1: Autosomal dominant spastic ataxia type 1 (ORPHA:251282, very frequent); spastic ataxia 1 (OMIM:108600)
- VAPB: Amyotrophic lateral sclerosis (ORPHA:803, frequent)
- VCP: Behavioral variant of frontotemporal dementia (ORPHA:275864, occasional); Amyotrophic lateral sclerosis (ORPHA:803, frequent)
- VLDLR: Dysequilibrium syndrome (ORPHA:1766, very frequent); cerebellar ataxia, impaired intellectual development, and dysequilibrium syndrome 1 (OMIM:224050)
- VPS13C: Young-onset Parkinson disease (ORPHA:2828, occasional); autosomal recessive early-onset Parkinson disease 23 (OMIM:616840, 1/3)
- VPS13D: autosomal recessive cerebellar ataxia-saccadic intrusion syndrome (OMIM:607317)
- VPS37A: hereditary spastic paraplegia 53 (OMIM:614898, 9/9)
- VPS37D: Williams syndrome (ORPHA:904, very frequent)
- VRK1: neuronopathy, distal hereditary motor, autosomal recessive 10 (OMIM:620542, 2/8); Pontocerebellar hypoplasia type 1 (ORPHA:2254, occasional); pontocerebellar hypoplasia type 1A (OMIM:607596)
- VWA3B: spinocerebellar ataxia, autosomal recessive 22 (OMIM:616948)
- WARS1: Autosomal recessive primary microcephaly (ORPHA:2512, frequent)
- WARS2: WARS2-related combined oxidative phosphorylation defect (ORPHA:572798, frequent); neurodevelopmental disorder, mitochondrial, with abnormal movements and lactic acidosis, with or without seizures (OMIM:617710, 1/1)
- WASHC5: hereditary spastic paraplegia 8 (OMIM:603563); Autosomal dominant spastic paraplegia type 8 (ORPHA:100989, very frequent)
- WDR62: microcephaly 2, primary, autosomal recessive, with or without cortical malformations (OMIM:604317); Autosomal recessive primary microcephaly (ORPHA:2512, frequent)
- WDR73: Galloway-Mowat syndrome 1 (OMIM:251300)
- WDR81 (WD repeat domain 81): Dysequilibrium syndrome (ORPHA:1766, very frequent)
- WLS: Zaki syndrome (OMIM:619648, 1/8)
- WWOX: developmental and epileptic encephalopathy, 28 (OMIM:616211, 4/7)
- XPR1: basal ganglia calcification, idiopathic, 1 (OMIM:213600)
- XRCC2: Fanconi anemia (ORPHA:84, occasional)
- ZC4H2: Wieacker-Wolff syndrome, female-restricted (OMIM:301041)
- ZEB2: Mowat-Wilson syndrome due to a ZEB2 point mutation (ORPHA:261552, occasional)
- ZFR: Autosomal recessive spastic paraplegia type 71 (ORPHA:401840, frequent)
- ZFYVE26: hereditary spastic paraplegia 15 (OMIM:270700)
- ZIC2: holoprosencephaly 5 (OMIM:609637, 1/1)
- ZNHIT3: PEHO syndrome (ORPHA:2836, very frequent); PEHO syndrome (OMIM:260565)

Genes in whose patients this phenotype was looked for and not seen (3):
- EMILIN1 : arterial tortuosity-bone fragility syndrome (OMIM:620908, 0/5)
- INPP4A : neurodevelopmental disorder with growth impairment, quadriparesis, and poor or absent speech (OMIM:621354, 0/11)
- WDR83OS : neurodevelopmental disorder with variable familial hypercholanemia (OMIM:621016, 0/7)

Further genes annotated to more specific terms (170):
AARS1 AASS ABCC9 ADSL AHDC1 AMFR APOE ARL6IP1 ATG5 BCAT2 BORCS8 CADM3 CAMLG CAMTA1 CAPN1 CARS1 CDC40 CLDN11 CNBP COG5 COQ4 COQ5 COX10 COX11 COX15
COX18 COX4I1 COX5A COX6B1 COXFA4 CRELD1 CYP2U1 DARS1 DKK1 DPM1 EBF3 EEF2 ELOVL1 EPG5 ERCC2 FARS2 FASTKD2 FBLN5 FDXR FGF13 FLRT1 FUCA1 GEMIN5 GLUL GNE
GNS GOLGA2 GTF2E2 GTF2H5 GTF3C3 HARS1 HPDL IER3IP1 IFRD1 IMPDH2 INPP4A KCNMA1 KCNQ2 KCNQ3 KDM1A KIF5A KLC2 KLC4 KY LARGE1 LBR LETM1 LYRM4 LYRM7 MAB21L1
MAL MARK2 MDGA2 MICU1 MKS1 MMAA MMADHC MPLKIP MRE11 MRPS25 MSL2 MSL3 MSTN MT-TE MT-TN MT-TS1 MYL2 NADK2 NFIX NFU1 NONO NR4A2 NRCAM OCA2 OCRL
PAK3 PC PDE8B PET100 PGM3 PI4K2A PIGT PITRM1 PKDCC PLXNA1 PMP22 POU4F1 PPIL1 PPP1R15B PRR12 PRRT2 PRSS12 RAB18 RAB3A RAB3GAP2 REEP2 REPS1 RETREG1 RNF113A RNF170
RNU4-2 RUBCN SCN1A SCO1 SCO2 SDHAF1 SDHD SEL1L SEPSECS SET SLC25A12 SLC25A21 SLC44A1 SLC6A9 SLC9A7 SMC5 SMG9 SORD SPTBN1 SPTLC2 ST3GAL5 SUMF1 SURF1 SV2A TACO1
TAF1 TARS1 TBCD TCEAL1 TH TREX1 TRMT10A TRMT2B TRRAP TSEN2 TSPOAP1 TUBGCP2 UGGT1 UROC1 USP8 VPS11 WDR4 WDR83OS WSB2 ZNF142

Identifier: HP:0001347
Synonyms: Increased deep tendon reflexes; Increased reflexes
Parent terms: is a Abnormal reflex
Child terms with annotated genes: Brisk reflexes (135); Clonus (152); Lower limb hyperreflexia (96); Hyperactive deep tendon reflexes (29); Generalized hyperreflexia (17); Proximal hyperreflexia (22); Upper limb hyperreflexia (29); Jaw hyperreflexia (38)
